Gene set: RNA cap binding
Species: Homo sapiens
Database: Harmonizome dataset GO Molecular Function Annotations 2025
Description: Interacting selectively and non-covalently with a 7-methylguanosine (m7G) group or derivative located at the 5' end of an RNA molecule. (Gene Ontology, GO_0000339)
Link: http://amigo.geneontology.org/amigo/term/GO:0000339
Set type: molecular function
Association: gene-molecular function associations from curated gene annotations
Measurement: association by literature curation

Genes (20):
AGO2, CYFIP1, CYFIP2, DCPS, EIF3D, EIF4A1, EIF4E, EIF4E1B, EIF4E2, EIF4E3, EIF4G3, GEMIN5, IFIT5, LARP1, MCTS1, NCBP1, NCBP2, NCBP2L, NCBP3, SNUPN
